Organism: Macaca mulatta
Source: Gene Ontology annotations
Aspect: biological process
Evidence codes: IBA biological aspect of ancestor; IEA electronic annotation

Genes annotated directly (4):
- ANXA1 (annexin A1): involved in, IEA; IBA
- SSTR2 (somatostatin receptor 2): involved in, IBA
- SSTR4 (somatostatin receptor 4): involved in, IBA
- SSTR5 (somatostatin receptor 5): involved in, IBA

Genes annotated directly: involved in, IEA (8):
GSK3B, HNRNPU, NEUROD1, NR3C1, REST, ZFP36, ZFP36L1, ZFP36L2

Further genes annotated to more specific terms (5):
CASP9, KLF9, PCK1, PCK2, TFAP4

GO term: cellular response to glucocorticoid stimulus
Any process that results in a change in state or activity of a cell (in terms of movement, secretion, enzyme production, gene expression, etc.) as a result of a glucocorticoid stimulus. Glucocorticoids are hormonal C21 corticosteroids synthesized from cholesterol with the ability to bind with the cortisol receptor and trigger similar effects. Glucocorticoids act primarily on carbohydrate and protein metabolism, and have anti-inflammatory effects.
Identifier: GO:0071385
Parent terms: is a response to glucocorticoid; is a cellular response to corticosteroid stimulus
Child terms with annotated genes: cellular response to cortisol stimulus (1); cellular response to dexamethasone stimulus (5)
